Organism: Homo sapiens
Source: Harmonizome dataset GEO Signatures of Differentially Expressed Genes for Diseases
Set type: disease perturbation
Association: gene-disease associations by differential expression of gene following disease perturbation
Measurement: gene expression by microarray

Increased expression (300):
BTK, LEPR, PDLIM1, SELPLG, PLOD2, ATXN7L3B, MARCKS, SRSF1, GAPVD1, WNK1, OGT, BMP2K, SEPTIN7, SH2B1, HDAC3, SFI1, UBE2G2, PDE4C, SERTAD4, RBMX2, FAM222B, FDFT1, FBXO9, HEATR6, EIF4G3,
DNMT1, RIOK3, RPL10, MAP2K3, GRB10, DLC1, OTUB1, INTS3, GAS2, PRDM2, MRPL9, PABPN1, PIGZ, SMARCA2, MYL4, GSE1, PIM1, ATXN3, GNS, CLPX, ZNF444, ADGRL1, CBR4, EIF5B, NFIB,
SLC35E1, LGALS8, POLR3G, CSNK1D, RNF19B, PEA15, TAL1, PTGS1, CFHR1, SLC48A1, GATD3, USP48, OSBPL9, MPPE1, BRD2, CASC3, ZNF212, HMGCR, EZH1, NDUFS8, ALDH3A2, PLXND1, CAPRIN2, EIF2AK2, SERTAD3,
RECK, CTNNA1, SCP2, ATP5F1C, FLOT1, SSRP1, ICAM1, MYH10, PREPL, SNX5, ELF2, SLC35D1, NOL9, ATP6V0A1, TRIAP1, SPINT2, ANGEL2, LPAR3, MORC2, NUDT3, AIP, FBXO7, IFITM1, ERG28, ITSN2,
ST7L, SMAD4, MAP7, CREBZF, ELOVL6, HIC2, PRKD2, ACTR10, GAS7, ANXA2, ITPA, EPRS1, TJAP1, RGS12, CNOT4, JAM3, LONRF3, MASP2, SIAH1, ZNF587, TMEM183A, ARRDC1, ZXDC, LST1, HLA-DRB4,
HDDC2, ZNF224, AKAP9, PREP, ANAPC5, ZNF408, GOLGA8B, DDX19A, PRORP, TBCD, FBXO46, PPIG, ABCC10, APBA2, TGOLN2, DYRK1A, COPS6, EIF2B1, ITFG2, PDE4DIP, ENOSF1, CSNK1G2, CNN2, CHN2, TULP3,
PARN, CHD4, TACSTD2, TBC1D4, NAP1L4, HMBS, IL1R1, C7orf25, GTF3C1, BYSL, DNAH3, PPP2R5A, PDCL, ROGDI, PRKX, CUL5, POLR2H, SRPK2, CIITA, TPD52, KLF6, PFDN4, ENTPD6, DVL3, CD81,
ATP7B, PARP6, NENF, HIGD2A, UPF3A, PRPF18, SUZ12P1, N4BP1, CTDSP2, FKBP4, LOC440434, FAM120A, NFATC1, AHR, FANCE, GLS, VPS26C, ERAL1, WDR13, INVS, NLK, ATG12, RFC5, HACL2, HMGXB4,
TCF25, NPAT, GYPB, TRIOBP, CD59, CUL4B, NAA35, UBE2I, TMEM214, OGA, WDR6, GPR161, ADGRG1, TSR1, HTRA2, CXXC1, ZNF236, FHIP2B, RAP2B, ATP8B1, TGM2, ABCF2, ELK1, MYH7B, LZTR1,
TNPO1, CEACAM5, TSC2, MID1, LMTK1, MMP24, INTS7, THBD, RACK1, MYO1C, SF3B1, ZNF266, ELL3, VGLL4, FOLR1, CBFA2T3, CELSR2, RABEP2, SNAP23, EXOSC7, VAV1, CYB561, UBN1, RGS10, SNRPB2,
MRPL42, IVD, WDR55, WBP4, ISG20L2, DDR2, RBM19, DGCR2, TIAL1, RUFY3, TNFRSF10B, SMARCA4, WWC3, CDKN1C, PACSIN2, DOLPP1, MAP3K11, HARS2, HRH1, ZMYND8, TRIM33, ZDHHC3, GIPC1, FXR2, ALAD,
GFUS, EEF1G, WWP2, TRMT11, CACNB1, ARL6IP4, ANGEL1, UAP1L1, TACC1, MYOZ3, DNAJC6, NBN, STK17A, SERPINI2, STAT2, WDR12, HDGFL3, ZNF134, MAP4K5, ARID1A, SLC52A1, MEIS1, NET1, CLCN7, SAMD4A

Decreased expression (300):
MPHOSPH9, AREG, APLP2, NAE1, MCL1, ACP1, GADD45B, PTGER4, RAB5IF, CD44, PRNP, CXCR4, RPS26, HECA, EIF3J, PIK3CD, ERI2, MPO, EMP1, LMF2, SPSB3, HAL, RB1, CDH2, RGS2,
IGHM, RAB2A, SSX2IP, MALT1, FANCA, IRF8, SERTAD2, IGF2BP2, PTGER2, MAPK14, PROM1, PI4KB, GLIPR1, API5, FTH1, YLPM1, TMSB15A, SEC23A, MS4A3, NR4A3, NCOA1, IL17RC, MOSPD2, MAN1A1, HLA-DMB,
POLB, PAIP1, PIK3R1, EXTL3, HMGN2, VPS41, FLT3, SRPRA, EGR1, SLC1A4, TBC1D9B, SUMO2, PRCC, KHDRBS1, CSNK2A1, MAN1A2, TRMT5, ZFP36, FKBP6, EIF3H, HCG4, INSR, NIBAN1, HMGXB3, TSC22D3,
AZIN1, CD47, PABPC4, KDELR2, RPL35A, PXDN, HUWE1, PER1, ADA, ARFGEF2, SATB1, LAPTM5, HSD17B8, TMEM97, TRIM44, CRBN, ZMYND11, JUN, TPM4, GLUL, UBE2J1, NSD1, HSPA4, SRGN, RPS17,
UBL3, PEX10, IFI30, ZFPL1, AP2A2, CUL3, HOXA6, TCF4, UBE4B, ATP2B4, FAM162A, IRS2, NUSAP1, SIPA1L3, BTG1, CDC25B, PTP4A1, WDR45, LAMP2, CLEC11A, H3-3B, INTS15, GIT2, PDIA6, CBX6,
COPS8, NUDT21, SMAD3, GPM6B, ASCC3, SDHD, CTNNBIP1, TUBB4B, SSH3, CDYL, TAX1BP1, UBAP1, CDR2L, METTL18, ADPGK, CDKAL1, B3GNT2, PYGL, COQ10B, UBE2C, DUSP6, HBEGF, ATF3, PLCL2, C10orf88,
CDC6, IDS, MICB, TASOR, CYLD, CNOT1, RHEB, PDZD8, CTSB, THOC5, ST3GAL6, TXNL4B, EMILIN1, UVRAG, FCGR2C, PLAC8, CCT2, SORL1, CEP63, CLEC1B, DAZAP2, BCL2, POU2AF1, MDFIC, MAPRE2,
ANKMY2, BTRC, MYLIP, VAPB, LHFPL6, B2M, ATP13A1, AGA, GBP1, DOCK10, ZNF528, ARHGDIG, YPEL5, RUNX3, MLX, DYRK2, BCAS2, EIF2B2, PITPNA, ADD3, KPNA3, GPR183, EREG, PARP16, ADORA1,
CD24, DNTT, HNRNPUL1, GNB2, SUMO1, CD53, CPT1A, PRPS2, RRAGD, EPOR, MAP2K4, GALNT2, TRANK1, TFDP1, RAB11B, H3C1, AOAH, RRM1, COBLL1, MRPL22, CYRIB, ZFTA, TOMM7, UBC, SLC25A5,
DUSP1, KDM6B, LSAMP, COL18A1, MCCC2, TLE4, MEF2D, RRAS, XPA, HNRNPA0, GTSE1, KRT7, MKI67, CYP3A4, TPR, HECW1, PTEN, RPS4Y1, DTX4, KIF11, PAM, NNT, MUS81, MYT1, CALN1,
PTPRE, FOSB, PFN1, CHEK1, STAT5B, ZNF426, ZNF710, GPR107, SLC2A3, PDE4B, SKP2, NIPBL, ARMH3, KPNA6, SH2B3, CD160, SELL, DDX3Y, NCOA2, MDFI, PHF8, FUT4, DCAKD, SRP72, QRICH1,
PALMD, CDK19, KRT76, H2AX, SEC63, RAB27A, HGC6.3, RASSF2, PTK2, STK10, PDIA4, RAD51, CCNB2, SLC2A5, ZNF614, NCAPG2, VRK3, FKBP8, BCL11A, HGF, KLF2, LAMB1, CHP1, CEP57, SOAT1

Set: CML - Chronic myeloid leukemia_Haematopoietic stem cell_GSE11889
Study: GSE11889
Link: http://www.ncbi.nlm.nih.gov/geo/query/acc.cgi?acc=GSE11889
